Disease: primary autosomal recessive microcephaly 3
Species: Homo sapiens
Database: Alliance of Genome Resources disease annotations
Description: A primary autosomal recessive microcephaly that has material basis in homozygous or compound heterozygous mutation in the CDK5RAP2 gene on chromosome 9q33.
Identifier: DOID:0070286
Synonyms: CDK5RAP2-RELATED CONDITION; MCPH3
Parent terms: is a autosomal recessive primary microcephaly
Evidence codes: IAGP association of genotype and phenotype

Associated genes (1):
- CDK5RAP2 (CDK5 regulatory subunit associated protein 2): implicated, IAGP PMID:17764569; IAGP PMID:23587236; IAGP
